itsn-1
Caenorhabditis elegans, WormEnrichr library PPI Hubs BioGRID 2018

Set type: interaction partners of the named gene

Genes (9):
apa-2, apb-1, chc-1, clic-1, dpy-23, ehs-1, hgrs-1, itsn-1, stam-1
